ALTRETAMINE
Homo sapiens, Probes & Drugs

Targets (7):
- CYP1A2 (cytochrome P450 family 1 subfamily A member 2): biochemical pActivity 5.7; cellular pActivity 5.4
- PTPN11 (protein tyrosine phosphatase non-receptor type 11): biochemical pActivity 6.75
- LMNA (lamin A/C): biochemical pActivity 6.1
- CREBBP (CREB binding lysine acetyltransferase): biochemical pActivity 4.6
- THRB (thyroid hormone receptor beta): biochemical pActivity 8.8
- CHRM1 (cholinergic receptor muscarinic 1): biochemical pActivity 5.55
- HSD17B10 (hydroxysteroid 17-beta dehydrogenase 10): biochemical pActivity 6.5
